# MEK1 (mitogen-activated protein kinase kinase 1)

Organism: Homo sapiens
Source: KEA3, The Kinase Library library
Content: substrates predicted from peptide-array kinase motifs

Predicted substrates (834):
AAMDC, AAMP, AATF, ABCA1, ABCC3, ABI1, ABL1, ABL2, ACIN1, ACTA1, ACTB, ACTC1, ACTG1, ACTN1, ACTN2, ACTN3, ACTN4, ADARB1, ADGRE5, ADGRG2, ADRA2A, AFAP1, AGFG1, AGL, AGMO,
AHNAK, AIP, AKAP11, AKAP13, ALDH18A1, ALDOA, ALS2, ALYREF, AMOT, ANAPC1, ANK3, ANKRD10, ANKS1A, ANKS3, ANLN, ANO6, ANXA1, ANXA2, ANXA6, AP2B1, APC, APLP2, APP, ARAP1, ARHGAP15,
ARHGAP21, ARHGAP32, ARHGAP39, ARHGEF12, ARHGEF26, ARID4B, ARIH2, ARPC1A, ASAP1, ASDURF, ATG5, ATP11A, ATP2B1, ATP2B4, ATP5F1A, ATP5F1B, ATP6V1D, ATXN1L, ATXN2, ATXN7L2, AURKB, AURKC, BAG2, BAIAP2L2, BAX,
BCAR3, BCAS3, BCL7C, BCL9, BCR, BEST3, BIVM-ERCC5, BLTP1, BLVRA, BMP2K, BNIP3L, BRAF, BRAP, BRAT1, BRCA2, BRD4, BRD8, BRD9, BRPF1, BRSK1, BRSK2, BUB1, BUD13, C1QBP, C2CD4C,
C3AR1, CA2, CACNA1C, CALCOCO2, CAMLG, CAMSAP2, CANT1, CARMIL2, CASP8AP2, CASP9, CASQ1, CAV2, CAVIN2, CBX3, CC2D1A, CCDC138, CCDC6, CCDC88A, CCDC9, CCM2, CCM2L, CCNL1, CCNT2, CD40, CD69,
CD99L2, CDC25B, CDC6, CDC7, CDCA8, CDK13, CDR2L, CELSR2, CENPE, CENPF, CENPN, CEP112, CEP131, CEP164, CEP170, CEP170B, CEP43, CEP72, CEP95, CERT1, CHCHD3, CHD2, CHD4, CHEK2, CHGB,
CHRAC1, CHRM1, CIC, CKAP2, CKM, CLDN12, CLDN18, CLINT1, CLIP1, CLK1, CLK4, CLMN, CLN6, CMKLR1, CNNM3, CNOT2, COBL, COBLL1, CRACR2B, CREB1, CREM, CRTC2, CSE1L, CTAGE1, CTBP2,
CTDSP2, CTNNB1, CTNND1, CTNND2, CTR9, CTTN, CXCR2, CXCR4, DAP3, DARS1, DAXX, DAZL, DBNL, DCAF1, DCBLD2, DCLK2, DCLRE1C, DDX17, DDX21, DDX39A, DDX39B, DDX3X, DEF6, DENND4C, DENND6A,
DGKZ, DIP2A, DIP2B, DIP2C, DLC1, DLG5, DLGAP5, DMWD, DMXL2, DNMBP, DNPH1, DOCK7, DOCK9, DSN1, DSP, DUSP16, DVL3, ECT2, EDC4, EEA1, EEF1A1, EEF1A2, EGFR, EHBP1, EHD2,
EHD3, EHD4, EI24, EIF1, EIF3G, EIF4B, EIF4G1, ENAH, ENG, EP300, EPB41, EPB41L4B, EPHA2, EPS8, ERBB2, ERBB4, ERBIN, ERCC5, ESF1, ETFDH, EXPH5, FAM161A, FAM162A, FANCB, FERMT3,
FES, FGA, FGF13, FKBP3, FLII, FLNA, FLNC, FLOT2, FNBP1L, FNDC3A, FOXO1, FOXO3, FOXP2, FRMD4B, FRY, FXR2, G6PD, GAB1, GAD2, GAPDH, GAPVD1, GAREM1, GBF1, GCLM, GCN1,
GEM, GIMAP1-GIMAP5, GIT1, GLCCI1, GLI2, GLUD1, GP1BB, GPATCH8, GPI, GRAMD1A, GRAP2, GRIP1, GRK5, GRK6, GSDME, GSTM3, GTF2F1, GYS1, H3-3A, H3-3B, H3-4, H3C1, H3C10, H3C11, H3C12,
H3C13, H3C14, H3C15, H3C2, H3C3, H3C4, H3C6, H3C7, H3C8, HDAC4, HDAC7, HEATR6, HIF1A, HIVEP1, HNF1B, HNRNPA0, HNRNPA1, HNRNPA1L2, HNRNPA3, HNRNPH1, HNRNPH2, HNRNPLL, HOXA5, HOXC10, HRAS,
HRC, HSP90AA1, HSP90AB1, HSPB1, HSPB7, HTATSF1, HUWE1, HVCN1, IBTK, ICAM3, ICE1, IDH2, IFRD1, IGF1R, IGF2R, IKBKE, IL2RB, INPP4A, INSR, IQGAP3, IRAK1, ITCH, ITFG2, ITGB4, IVNS1ABP,
IWS1, KAT6B, KAT7, KCNH2, KCNH7, KCNMA1, KCTD3, KIAA1217, KIF11, KIF14, KIF26A, KIFC1, KLF10, KLF2, KLF4, KMT2A, KMT2C, KMT2D, KMT5C, KRT19, LARP1, LATS1, LCK, LDHA, LEO1,
LGALS3, LGALS4, LIMA1, LIMD1, LMOD3, LOC102724159, LPAR2, LRCH1, LRFN1, LRFN4, LRP1, LRRC1, MALT1, MAP3K11, MAP3K20, MAP3K4, MAP3K9, MAP4K1, MAP4K2, MAP7, MAPK7, MAPK8, MAPKAP1, MAPKBP1, MAPT,
MARK1, MARK2, MARK3, MASTL, MAT2B, MATR3, MB, MCM3, MDC1, MDH2, MED13L, MEF2A, MEF2D, MEIS2, MELTF, MEOX2, MEPCE, MET, METTL15, MFAP3L, MIA2, MICAL1, MICALL2, MISP, MKI67,
MLPH, MMP14, MOB1B, MOB3A, MPLKIP, MPP1, MRPL46, MS4A1, MSN, MTMR6, MTOR, MTSS1, MTSS2, MTUS1, MUC1, MYG1, MYO10, MYO1C, MYO3A, MYOM1, MYOM2, N4BP1, NADK, NANS, NCAPH,
NCKIPSD, NCOA5, NCOR1, NCOR2, NDC80, NDN, NEB, NECTIN2, NFX1, NGFR, NHS, NHSL3, NKAPD1, NKTR, NOL8, NOXO1, NPEPPS, NRAS, NSD1, NUDC, NUP153, NUP98, NXF1, OGA, OGG1,
OLA1, ORC1, OSBPL3, OSBPL6, OXR1, PABPC1, PABPC4, PACS2, PAF1, PAK6, PALD1, PALM2AKAP2, PARD3B, PASK, PATJ, PBK, PCLO, PCM1, PCNT, PDCD11, PDCL, PDE4A, PFKM, PFKP, PGK1,
PGK2, PHC3, PHF3, PHF6, PHF8, PHLDB1, PHLDB2, PHLPP2, PIM3, PIP4K2A, PJA1, PKM, PKP2, PKP3, PLAA, PLD2, PLEC, PLEKHA5, PLEKHA6, PLEKHH1, PLK1, PLK4, PLPP1, PLXDC2, PLXNB3,
PNISR, POLD3, POLR1F, POM121, POM121C, POTEE, POTEF, POTEI, POTEJ, PPHLN1, PPIG, PPIP5K1, PPIP5K2, PPP1R13L, PPP1R26, PPP2R2B, PPP2R5C, PPP2R5D, PPP6R1, PPP6R2, PPP6R3, PQBP1, PRAG1, PRC1, PRKACA,
PRKACB, PRKCSH, PRKN, PRMT5, PRPF38A, PRR12, PRRC2A, PRRC2B, PRRC2C, PSEN1, PSIP1, PTPN11, PTPN13, PTPRB, PTPRCAP, PTPRD, PTPRF, PTPRK, PTS, PWP2, PXK, RAB10, RAB11FIP1, RAB1A, RAB1B,
RAB35, RAB3A, RAB3B, RAB3C, RAB3D, RAB7A, RAB8A, RAB8B, RAB9A, RABEP1, RACK1, RAD9A, RAF1, RAI1, RAI14, RANBP2, RASAL2, RASAL3, RAVER2, RB1CC1, RBBP6, RBBP8, RBM15, RBM15B, RBM6,
RBM7, RBMX, RBMXL1, REEP3, RELA, RELCH, REM2, REPS1, RERE, RFC1, RGPD3, RGPD4, RGPD5, RGPD6, RGPD8, RGS3, RHOBTB3, RHPN2, RIC1, RNF19B, ROR2, RPA2, RPL12, RPL4, RPL7,
RPS11, RPS27A, RPS6KA4, RPTOR, RRAD, RRBP1, RRP15, RRP1B, RRP8, RUBCN, RUFY1, RUVBL1, SACK1B, SACK1H, SAFB, SAFB2, SAPCD2, SATB1, SBDS, SCAF1, SCAMP1, SCAP, SCN2A, SCN7A, SCRIB,
SDCBP, SDE2, SDF4, SDK2, SELPLG, SEMA6B, SENP3, SERPIND1, SETD2, SETD5, SGCA, SH3BP4, SH3BP5L, SH3D19, SHANK3, SHC1, SHE, SHOC2, SHROOM3, SIK3, SIPA1L1, SKAP2, SKI, SLC12A5, SLC12A7,
SLC20A2, SLC38A10, SLC39A10, SLC44A2, SLC4A1, SLC4A4, SLC6A3, SLC8A1, SLCO3A1, SLTM, SMARCD3, SMCR8, SMG5, SNIP1, SNRK, SNX12, SON, SP1, SPAG9, SPANXN2, SPAST, SPATA13, SPATS2, SPATS2L, SPECC1,
SPEN, SPICE1, SPIRE1, SPIRE2, SPRY2, SRSF9, SRXN1, SSH2, SSH3, STAG2, STAMBP, STIM1, STK11, STK11IP, STOX1, STYX, SUCLG1, SUPT16H, SUPT5H, SURF2, SVIL, SYMPK, SYNE1, SYNJ1, SYNM,
SYNRG, TACC2, TACC3, TAOK1, TAOK2, TAPT1, TBC1D10C, TBC1D9B, TBK1, TCF12, TCF20, TCF7, TCIM, TENT2, TENT5D, TFB2M, TFIP11, THSD1, TICRR, TIMM8A, TJP1, TLE5, TLN1, TMC7, TMEM169,
TMEM181, TMEM26, TMEM44, TMF1, TNFRSF10A, TNFRSF1A, TNIK, TNRC18, TNS1, TP53BP1, TPD52L2, TPH1, TRA2B, TRIM56, TRIO, TRIP12, TRIP6, TSC2, TSG101, TSPYL2, TTBK2, TTC14, TTC7A, TTC7B, TTK,
TTN, TUBB, TUSC2, TXLNB, UBA52, UBAP1, UBASH3B, UBB, UBC, UBE2O, UBR4, UFC1, UNC13B, UNG, USP15, USP47, USP54, UTP15, VANGL1, VGLL4, VPS72, VTN, WAC, WAS, WASHC2A,
WASHC2C, WDHD1, WDR20, WDR3, WDR59, WIPF2, XIAP, XIRP2, XPNPEP1, XRCC5, YIF1A, YTHDF3, ZBTB3, ZBTB35, ZBTB48, ZC3H4, ZDHHC5, ZEB2, ZFHX2, ZFHX3, ZFHX4, ZFYVE19, ZHX3, ZMYM4, ZMYND8,
ZNF106, ZNF174, ZNF318, ZNF326, ZNF395, ZNF670, ZNF687, ZNF780B, ZNRF2
